# GOMF_RS_DOMAIN_BINDING

Organism: Homo sapiens
Source: MSigDB 2026.2.Hs, GO molecular function

RS domain binding

Members (8):
LUC7L, RBM39, SON, SRSF1, SRSF10, SRSF12, SRSF5, U2AF1

Exact source: GO:0050733
